Organism: Homo sapiens
Source: TFLink, small- and large-scale evidence

Targets (333):
DHODH, ZNF740, LMO7, SLC25A12, IQCH, SPRTN, JUN, UBFD1, PPIP5K2, CAPS2, MRPL51, SLC52A3, FAABTP, BLOC1S5-TXNDC5, BRAP, DARS2, PPWD1, SCYL3, PGGT1B, FBL, PTBP1, TTC1, DESI1, FADS1, MCEE,
LSR, RHEB, PML, LSM1, ERBB3, TULP3, VSIG10, TAPBPL, DUX4, ORC2, MEPCE, MLEC, ABHD2, GCDH, CMSS1, R3HDM1, COQ10B, ZMYND12, GUK1, GON7, C20orf96, LZIC, KATNBL1, HNRNPA1, CCDC97,
SDHA, RUNX1, ZNF184, G3BP1, DDX46, GPRC5A, TMEM42, CEP85, ANKFY1, EIF2B4, ANKRD13C-DT, ALG11, PA2G4, YEATS4, ATP6V1D, SYNCRIP, ARMC10, RFC2, VPS18, RBM12B, TMEM62, TSACC, AK3, BNIP1, EIF1,
C5orf24, FIS1, SLC25A45, SMG9, RAB4B, IKZF5, MLF2, SNX17, SNRPA1, PCCB, IRF7, RNF34, PRMT1, KLHDC10, VCPIP1, SREK1, EGLN2, PPRC1, COMMD1, FBXO22, ALG3, TBX4, ZNF497, ZNF669, IRF2,
APBB3, UQCRC2, SEPHS2, NOL7, FRMD5, ATAD1, ALDOA, IPO11, C8orf44, DMAC2, COX15, PSMD12, STARD10, UQCC6, CFAP298, OXSR1, PPIL2, ITSN1, ITFG2, SRSF2, FBXL18, GRPEL2, NT5C3A, SLC67A1, DIMT1,
ASH2L, SLC35E3, ANKRD13C, PRMT2, SPTY2D1, CENPK, PPP1R12A, STAP2, EEF1AKMT4-ECE2, MANBA, SLC35A4, KDM4A, ZNF3, PRL, CSNK2A1, FNIP1, TDG, MFAP3, ENC1, FEM1B, DUSP19, RAB10, AGBL5, MFSD11, APPBP2,
AHCYL1, HYAL3, FBXL13, MBD1, EXOC8, SLC11A2, THUMPD3, NOP16, SLC38A10, SPEF2, C11orf71, DLEU1, CCDC121, CYP51A1, FSIP1, RABGEF1, NCAPD2, MGAT1, MRPL55, ACTR2, SRGAP3, IK, RUNX2, XRCC6, RPS12,
ARMH4, RPS6KB1, ZBTB17, MAP2K3, SHARPIN, MPHOSPH10, RRP9, CENPL, SAMM50, BRK1, EEF1A1, CFAP298-TCP10L, CCNB1, EEF1AKMT4, PSMD9, ATP7B, TERT, TTC32, EFHC1, RAB11A, SPATS2L, ELP6, RPS17, ESRP2, PCSK9,
IFNAR1, TUBD1, LNPEP, RPLP0, MVK, RUSC1, LEO1, MSH5, FAR1, DDX55, EIF2S1, ZCWPW1, H2BC4, EMC4, WDR89, PARP3, EARS2, DMXL1, IFNA1, GNAI2, ICAM3, IL17RA, BOD1L1, ACADSB, ADGRF3,
MVD, CDC7, GUSB, SELENOT, COX19, AMN1, IPPK, SERP1, UBTD2, DTL, FSHB, PPTC7, MMUT, UIMC1, LHB, AMN, BAZ1B, SERTAD3, FAM114A2, ACKR2, PBX1, NKX3-1, AGPAT1, PIP5K1B, TMEM59,
CBX5, ABHD11, GIN1, PPM1A, INTS7, GLOD4, CRYZL1, BUD13, PPCS, ZNF398, MAPK14, MMAB, STOML1, TCEANC2, VAMP1, UBLCP1, ARAP1, HMGXB3, MED18, DNAJB12, HERC1, ANKZF1, SYNGR4, BRAF, NUP42,
GATD3B, ARID4A, PPM1D, LYRM7, TBC1D19, ANAPC5, GPN1, CCDC127, ZRANB3, THBS4, PTMA, FBXO38, AAGAB, HIGD2A, OCIAD1, ATG9A, CLIC1, MAF1, TMEM14C, CENPQ, MAN2C1, MTHFD1, GNRH1, NAA80, FAM174B,
TMEM143, MPND, TRIB2, SLC30A5, MAK16, ARL6IP1, SELENOI, NAA25, SLC38A1, PPP4R3B, NR1H2, ADPGK, RCCD1, CADM4, GAPDH, RABIF, NMNAT1, NDUFA2, CCDC163, ECE2, HES1, TRIM26, SPAG7, KIAA1549, PCDH1,
RBM7, BLOC1S5, CCT3, UBR7, CUTC, CRB3, TFAM, MRM3

Transcription factor: PITX1 (paired like homeodomain 1)
